Organism: Sus scrofa
Source: Gene Ontology annotations
Aspect: molecular function
Evidence codes: IBA biological aspect of ancestor; IEA electronic annotation

Genes annotated directly (5):
- ATP13A2 (ATPase cation transporting 13A2): enables, IBA; IEA
- ATP13A3 (ATPase 13A3): enables, IBA
- ATP13A4 (ATPase 13A4): enables, IBA
- ATP13A5 (ATPase 13A5): enables, IBA
- SLC45A4 (solute carrier family 45 member 4): enables, IEA

Further genes annotated to more specific terms (4):
- SLC18B1 (solute carrier family 18 member B1)
- SLC22A1 (solute carrier family 22 member 1)
- SLC22A16 (solute carrier family 22 member 16)
- SLC22A2 (solute carrier family 22 member 2)

GO term: polyamine transmembrane transporter activity
Enables the transfer of polyamines, organic compounds containing two or more amino groups, from one side of a membrane to the other.
Identifier: GO:0015203
Parent terms: is a transmembrane transporter activity
Child terms with annotated genes: polyamine:proton antiporter activity (1); ABC-type polyamine transporter activity (2); putrescine transmembrane transporter activity (3); spermidine transmembrane transporter activity (3)
